Gene set: Congenital neutropenia-myelofibrosis-nephromegaly syndrome ORPHA:369852
Species: Homo sapiens
Database: Enrichr library Orphanet Augmented 2021
Set type: genes associated with a disease
Resource: http://www.orphadata.org/

Genes (102):
RABGAP1 HLTF ZNF197 RBSN CLTC CIPC SPAG9 PAFAH1B1 SLF2 TP53BP1 ELP1 DSTYK ZNF84 SPIN1 GPRASP2 SKIC3 EXOC4 CAMSAP1 HEATR6 NUCKS1 TULP4 DCTN4 SPTAN1 UBE4A LONRF2
KIF1B RUFY2 ZBTB41 ZYG11B PREPL MRTFB KLHL42 ZFP90 AFF4 CKAP5 HECTD2 MTMR4 EXD2 FAN1 DOP1A BBS2 ABI2 RALGAPA1 MTX3 UBR3 RABEP1 ZMYND11 TSPYL4 DYNC1LI2 PUM1
HECTD1 ZNF638 ZC3H14 MYO9A MATR3 WDR47 SNAPC3 USP46 DDHD2 BACE1 TTC3 PJA2 ZNF623 CLASP2 TCAF1 RUFY3 BRWD1 FAM234B CLASP1 NUP133 IPO9 GPRASP3 PTPDC1 PIP4K2B FAM20B
TAOK1 LANCL1 DYNC1H1 CHD6 EXOC6B FKTN CAND1 DCTN5 FBXO21 FAM168A GTF2I SLC30A9 ASH1L ZHX3 ZMYM4 TRIM37 CLCC1 AKAP11 CLOCK CAMSAP2 KIDINS220 VPS45 NDUFS1 ZNF510 RPRD1A
NGRN DCUN1D4
